Organism: Homo sapiens
Source: ChEA3 tissue library, prostate
Content: genes co-expressed with the factor in samples of this tissue

Co-expressed genes (300):
NKX2-1 ITPKA CHRNB1 FMNL1 BARHL2 SBK3 KIFC3 UCHL1 MMP17 LHX1 B4GALNT1 MELTF PKM HPCAL1 DPP9 BCAN C19orf33 PLEKHG4 YBX2P1 EFHD2 TOR4A RP11-736N17.11 PRDM13 DHCR7 SMOX
KIRREL2 TEKTIP1 SEMA4B TRNP1 PFN1 RP1-186E20.1 NAGS MSLNL ATP10A NKX2-4 FLII LRFN4 MLNR FOXD1 AC009238.8 ABHD15 CALB2 PDE4A G6PD TMEFF1 ARHGAP45 LMNB2 SLC39A1 CDKN2A MTCL1
POLRMT SLC16A13 FOXE1 RHOF ICAM1 MGAT5B HMGA1P5 MED15 LY6K WDR18 PLAAT1 SLC4A2 CH507-216K13.1 MAFG CT83 FGFR4 IL11 ARPC1B DCAF15 TUBB6 RPSAP71 NFKB2 CTBP2P4 AGPAT2 LRRC20
SHISA7 IGFBPL1 RUSC2 PSORS1C2 CTD-2319I12.3 UTS2R RTN4R CBARP AXL AIFM2 DAPK3 RP1-85D24.1 TPGS1 PTCHD3P3 MVD HGS SHKBP1 MISP RBM42 KCNK15 TPGS2 FHOD1 ADD2 DHX37 RPS6KA4
PNMA2 RP11-178C3.8 RFLNB CCDC71L UPP1 AMOTL2 RAB34 PDLIM2 EIF5A PHF19 ARF6 MGAT2 AKR1E2 WDR62 BCL9L PVR PTBP1 MAPK7 MAP3K10 FDPS RPL31P11 GIPC1 PLIN3 MYO1C CH507-236L23.2
CH507-338C24.2 FAM167A PPP1R26 HOXB9 CAVIN1 TNIP2 AGRN ALDOA C11orf68 FZD2 OSGIN1 NCLN ANKRD33B CARD19 REXO1 MFSD12 NIBAN2 CDC34 CTBP2P6 NNMT MYBL1 PLPPR3 TMUB1 RGS19 CTSLP1
MYEOV FAM24B HMGA1 KIRREL1 PLPP4 TCF3 CARM1 ABHD17A RAVER1 RP11-40F6.1 PPAN-P2RY11 AKR1B1 CD70 GNA12 RARRES2P2 SHC1 THAP11 DHX38 GRAMD1B ASPNAT MST1R SLC75A1 COCH ZIC1 LZTR1
TNFSF9 UHRF1 LRRC61 PROSER2 NELFB PCDHA6 OSMR LLGL1 CRKL PFKP SPINDOC PITX3 NFKBIE DUS3L NCEH1 EIF6 ANKRD9 TRIP13 INF2 MYH9 AMFR SRXN1 SLC2A6 RP11-5P18.10 MEIS3P1
WDR1 FBXL19 FBXO17 AURKB TGM2 LDLR ARL14EPL KCNQ3 ENTREP3 IQGAP3 PPP4C TXNRD1 RCE1 CEBPB SH3KBP1 LHB JDP2 FAM219A MCM5 HMGN1P9 TSPAN4 VAT1 SCX GTPBP2 TEX36
FANCA CACTIN GJD3 CCDC63 MAF1 ACTB ZNF74 HNRNPUL1 SLC6A6 PDXK SETD1A NOC4L CH17-8C20.5 TAP2 SYDE1 DLX4 TAL2 PDE4DIPP1 HORMAD2 BTG4 TP53I13 PRKAR1B IL27RA BID SH3GL1
CYP26B1 NELFA UBASH3B C8orf58 ZNF574 CFL2 CIZ1 CERCAM MYO3A TRAF2 XXBAC-B444P24.10 ECEL1P3 TOX2 KLF16 MGAT4B MRM1 CYCSP6 TMX1 PTTG1IP MKRN6P GFPT2 PITPNM2 BCKDHA CSNK1G2 KRT18P8
POLG KRT8P18 ADCY3 PYGL IRAK1 NPC1 RILP TUBB3 ACTN4 FANCG TUFT1 HIC2 SLC9A5 SLC16A3 DPY19L2P5 ZNF280A RELB CTDNEP1 CDCA4 PEPD ESPL1 SLC25A21 ZNF787 CDRT15P14 SPAG4

Transcription factor: NKX2-8 (NK2 homeobox 8)
